Organism: Rattus norvegicus
Source: miEAA, GO Annotations indirect mature

microRNAs (12):
rno-let-7d-5p, rno-miR-1-3p, rno-miR-10b-5p, rno-miR-124-3p, rno-miR-134-5p, rno-miR-181a-5p, rno-miR-206-3p, rno-miR-30a-5p, rno-miR-30b-5p, rno-miR-30c-5p, rno-miR-34a-5p, rno-miR-376b-5p

microRNA set: regulation of neuron apoptotic process (GO:0043523)
